Myeloid cell, Undefined
Homo sapiens, CellMarker 2.0

Cell Ontology: CL:0000763
Papers: [M3 variant leukemia: clinical and diagnostic features]. Revista da Associacao Medica Brasileira (1992) 1993 (PMID 8162087) | Sustained zinc release in cooperation with CaP scaffold promoted bone regeneration via directing stem cell fate and triggering a pro-healing immune stimuli. Journal of nanobiotechnology 2021 (PMID 34247649) | AMULET: a novel read count-based method for effective multiplet detection from single nucleus ATAC-seq data. Genome biology 2021 (PMID 34465366)
Tissue: Undefined
Condition: normal

Marker genes (7):
- FUT4 (fucosyltransferase 4): reported as CD15; experiment (PMID 8162087)
- CD14 (CD14 molecule): experiment (PMID 8162087)
- ANPEP (alanyl aminopeptidase, membrane): reported as CD13; experiment (PMID 8162087)
- CD33 (CD33 molecule): experiment (PMID 8162087)
- PECAM1 (platelet and endothelial cell adhesion molecule 1): reported as CD31; experiment (PMID 34247649)
- LYZ (lysozyme): experiment (PMID 34465366)
- MPO (myeloperoxidase): experiment (PMID 8162087)
